Organism: Homo sapiens
Source: Harmonizome dataset HMDB Metabolites of Enzymes
Set type: metabolite
Association: protein-metabolite associations by manual literature curation
Measurement: association by literature curation

Genes (34):
APOA1 APOA4 APOA5 APOB APOC3 APOE CD36 CEL CES1 CETP CPT1A CPT1B CPT2 DGAT1 DGAT2 LIPA LIPC LIPE LIPF LIPG LPL MGLL MOGAT1 MOGAT2 MOGAT3
MTTP P4HB PLB1 PNLIP PNLIPRP1 PNLIPRP2 PNPLA3 PNPLA4 SLC27A1

Set: TG(24:0/22:5(7Z,10Z,13Z,16Z,19Z)/18:2(9Z,12Z))
Link: http://www.hmdb.ca/metabolites/HMDB47662
